# etanercept

Organism: Homo sapiens
Source: Harmonizome dataset GeneRIF Biological Term Annotations
Set type: biological term
Association: gene-biological term associations from literature-supported statements describing functions of genes
Measurement: association by literature curation

Genes (13):
CCL2, CD68, CD84, HLA-DRB1, IL6, INS, LTA, MMP3, NFKB1, TNF, TNFRSF1A, TNFRSF1B, TNFSF12
